# retrograde trans-synaptic signaling by nitric oxide, modulating synaptic transmission

Organism: Mus musculus
Source: Gene Ontology annotations
Aspect: biological process
Evidence codes: IDA direct assay; IMP mutant phenotype

Modulation of synaptic transmission by cell-cell signaling from postsynapse to presynapse, across the synaptic cleft, mediated by nitric oxide.

Genes annotated directly (1):
- Gucy1a1 (guanylate cyclase 1, soluble, alpha 1): involved in, IDA (occurs in glutamatergic synapse; occurs in neocortex) PMID:28782641; IDA (occurs in GABA-ergic synapse; occurs in neocortex) PMID:28782641; IMP (occurs in glutamatergic synapse; occurs in neocortex) PMID:28782641; IMP (occurs in GABA-ergic synapse; occurs in neocortex) PMID:28782641

Identifier: GO:0098925
Parent terms: is a retrograde trans-synaptic signaling by nitric oxide; is a trans-synaptic signaling by nitric oxide, modulating synaptic transmission
